# cell differentiation involved in metanephros development

Organism: Homo sapiens
Source: Harmonizome dataset GO Biological Process Annotations 2025
Set type: biological process
Association: gene-biological process associations from curated gene annotations
Measurement: association by literature curation

The process in which relatively unspecialized cells acquire specialized structural and/or functional features that characterize the cells of the metanephros as it progresses from its formation to the mature state. (Gene Ontology, GO_0072202)

Genes (9):
OSR1, PAX2, PAX8, POU3F3, SALL1, SIX2, STAT1, TCF21, WNT4

Link: http://amigo.geneontology.org/amigo/term/GO:0072202
